Organism: Caenorhabditis elegans
Source: WormEnrichr library GO Biological Process GeneRIF Predicted zscore
Set type: genes predicted for the term from their co-expression with genes already linked to it

Genes (200):
let-413, igcm-1, jac-1, ddr-1, sam-10, lin-12, sup-37, cls-3, aat-3, sma-1, W03B1.1, grdn-1, sop-2, zoo-1, pqn-65, sma-9, R04E5.8, dre-1, nlr-1, kpc-1, unc-53, afd-1, eat-20, baz-2, attf-4,
lin-17, cam-1, sup-26, wdfy-3, Y39G10AR.11, lam-1, plx-1, cdh-1, slo-1, gei-4, T05A7.13, wnk-1, toe-4, scd-1, epi-1, W03G11.4, tag-278, din-1, col-99, vab-1, hlb-1, ncam-1, rga-9, lam-2, mig-10,
ptrn-1, ajm-1, C06B8.7, K07D4.6, ced-11, mbk-1, syd-2, F54C8.6, dip-2, daf-3, egl-2, elks-1, cdh-5, rpi-2, cgef-1, inx-3, uggt-1, F47G4.4, fln-2, set-16, dpy-23, F31A3.5, let-526, dpy-22, mec-8,
ncx-3, W05B2.2, ddr-2, dep-1, syg-2, clec-78, unc-73, crt-1, lrk-1, dys-1, tol-1, D2005.6, chd-7, dpy-21, phdh-1, Y64G10A.7, cbp-1, ebax-1, cdh-9, coh-1, cnt-2, bet-2, sea-2, K09F5.6, alg-1,
dex-1, ten-1, unc-33, ldb-1, osg-1, pak-1, C52B9.8, hmr-1, F21E9.2, cfi-1, magi-1, rpm-1, pat-3, unc-34, unc-51, hsp-3, apa-2, epg-7, unc-5, frm-5.1, F39C12.1, fmi-1, lron-11, tln-1, shn-1,
C08G9.2, cdh-3, ctbp-1, C09F9.2, jmjd-3.1, unc-44, mig-15, atrn-1, spc-1, crb-1, sdn-1, ZK287.1, toca-1, Y75B8A.6, miz-1, R03H10.2, noah-1, pdi-2, plx-2, dlg-1, gap-2, igcm-3, lrp-2, F30H5.3, pqn-41,
rig-1, abl-1, set-19, max-1, lit-1, gpb-1, Y67D8C.9, B0228.6, F52G3.1, pop-1, gid-7, madd-2, dnj-27, nsy-1, atg-2, F46H5.4, mig-38, zfh-2, alg-2, bug-1, noah-2, gogo-1, sec-16A.2, sqt-3, nurf-1,
lin-39, cdh-4, ptp-1, sax-3, lin-59, fbn-1, fasn-1, chd-3, F10G8.8, src-1, zag-1, ptr-19, efn-4, mab-20, unc-40, W07A12.8, unc-70, fmil-1, R09E10.5, F53B3.5, unc-6, gei-8, myrf-2, syg-1, spat-3

Set: aromatic amino acid family catabolic process (GO:0009074)
